Organism: Arabidopsis thaliana
Source: Gene Ontology annotations
Aspect: biological process
Evidence codes: IMP mutant phenotype

Genes annotated directly (2):
- ANNAT1 (annexin 1): acts upstream of or within, IMP PMID:30018170
- ANNAT2 (annexin 2): acts upstream of or within, IMP PMID:30018170

GO term: phloem sucrose unloading
The process of unloading sucrose that is produced in the source tissues, from the sieve tube or companion cell of the phloem into the sink tissues.
Identifier: GO:0110128
Parent terms: is a sucrose transport; is a phloem unloading
